Organism: Homo sapiens
Source: Enrichr library Tabula Sapiens
Set type: marker genes of a cell type
Resource: https://tabula-sapiens-portal.ds.czbiohub.org/

Genes (100):
RPS18, RPL36, RPL7A, RPS9, RPL37, PTMA, NACA, RPL8, FAU, RPL28, RPS19, FTH1, EEF1B2, RPL12, RPL21, MT-ND3, BTG1, JUND, CD52, RPSA, RPS5, RPL18, RPS27, TXNIP, TMSB10,
CXCR4, RPL3, RPS13, EIF1, RPL34, RPL29, CD74, B2M, RPL19, UBA52, RPS16, MT-ND5, RPL23A, RPL27A, RPS27A, MT-CO1, MT-ND1, RPL18A, TMSB4X, RPS20, FTL, RPL10A, HSP90AA1, RPL13A, MT-CYB,
RPL15, RPS6, RPS25, RPL35A, RPL11, RPS24, RPL30, RPL5, RPL41, TPT1, RPS28, HLA-B, RPS15A, RPS3A, MT-CO2, MT-CO3, RPS2, RPS29, RPL39, RPL38, MT-ATP6, EEF1A1, RPL14, RPS8, RPL32,
TSC22D3, MT-ND4, RPLP2, RPL9, LCN1, RPS23, RPL26, RPS21, RPL37A, RPS26, RPL27, MT-ND2, RPS10, MT-ND4L, RPS14, RPS7, RPS11, RPLP1, RACK1, RPS3, RPL35, RPS15, RPS4X, HLA-DRA, RPL6

Gene set: Eye-b Cell
